# PMC3159098__F2

Organism: Homo sapiens
Source: Harmonizome dataset PFOCR Pathway Figure Associations 2023
Set type: pathway

Different RNA processing events in mammals (Pathway Figure Optical Character Recognition, )

Genes (8):
- PSTK (phosphoseryl-tRNA kinase)
- RARS2 (arginyl-tRNA synthetase 2, mitochondrial)
- SARS1 (seryl-tRNA synthetase 1)
- SEPSECS (Sep (O-phosphoserine) tRNA:Sec (selenocysteine) tRNA synthase)
- TSEN15 (tRNA splicing endonuclease subunit 15)
- TSEN2 (tRNA splicing endonuclease subunit 2)
- TSEN34 (tRNA splicing endonuclease subunit 34)
- TSEN54 (tRNA splicing endonuclease subunit 54)

Study: PMC3159098
Link: https://pfocr.wikipathways.org/figures/PMC3159098__F2.html
